Organism: Mus musculus (genes given as human orthologs)
Source: ChEA3, literature ChIP-seq library
Content: genes bound by the factor in one published ChIP-seq study

Putative targets (1010):
AASDHPPT AATF ABCC1 ABCE1 ABCF2 ABHD10 ACLY ACTB ACTR3B ACVR2B ADAM9 ADAT1 ADK ADM2 ADPGK AEBP2 AEN AGK AGO2 AHCY AIMP2 AKAP1 AKAP12 AKAP8L ALAD
ALDH16A1 ALDH3A2 ALDOA ALG11 ALG2 ALG5 ALG8 ALKBH2 ALMS1 ALYREF ANGPTL4 ANKIB1 ANKRD28 ANLN AP4S1 APBB2 APOC1 ARHGAP35 ARHGDIG ARHGEF4 ARL6IP1 ARL6IP6 ARMC8 ARV1 ASB6
ASNS ASPM ASXL2 ATAD3A ATF4 ATIC ATL2 ATP13A1 ATP1B3 ATP2A2 ATP5F1A ATP5F1B ATP5F1C ATP5F1E ATP5IF1 ATP5MC2 ATP5MF ATP5PB ATP6V0E1 ATP6V1F ATXN10 ATXN3 AVEN B3GALT6 B4GALNT2
BABAM2 BAG1 BAG3 BAG5 BAG6 BANF1 BAX BCAT1 BCLAF1 BNIP3L BRIX1 BTF3 BTF3L4 BZW2 C1QBP CACYBP CAD CALR CALR3 CAPZB CARM1 CARS1 CASD1 CASP2 CBFB
CBX7 CCDC106 CCDC116 CCDC125 CCDC85B CCDC86 CCNL1 CCNT2 CCPG1 CCT2 CCT4 CCT5 CCT6A CCT7 CD164 CD320 CD63 CDADC1 CDC34 CDCA4 CDCA5 CDCA7 CDCA7L CDIPT CDK10
CDK5RAP3 CEBPG CEBPZ CELF1 CENPB CENPO CENPT CEP41 CERS2 CERS5 CETN3 CFDP1 CFL1 CHCHD4 CHKA CHRAC1 CHST12 CIAPIN1 CIRBP CKS1B CLDN4 CLPB CNOT9 CNPY3 COBL
COLGALT1 COMTD1 COPS3 COPS7A COQ2 COX10 COX7B COX7C COX8A COXFA4 CPSF1 CPSF3 CPZ CRCP CSDE1 CSE1L CSNK2A2 CSTF3 CTNNB1 CTPS1 CUL7 CUTC CYB5D2 CYP51A1 DARS1
DBNL DBR1 DCAKD DCLRE1A DCTD DDB1 DDX11 DDX18 DDX21 DDX39A DDX46 DDX5 DDX51 DDX55 DEGS1 DENR DFFB DHODH DHX15 DHX30 DIMT1 DIS3 DLC1 DLST DNAJA3
DNAJC2 DNAJC7 DND1 DOCK7 DOLK DPH5 DPH6 DPH7 DRAP1 DSN1 DTD1 DUS4L DUSP12 E2F1 E2F3 E2F4 EAF1 EARS2 EBNA1BP2 EBP ECD ECI1 ECSIT EDA2R EEF1A1
EEF1B2 EEF1E1 EEF1G EEF2 EEFSEC EFTUD2 EHMT1 EHMT2 EIF1 EIF2A EIF2AK3 EIF2B3 EIF2S2 EIF3D EIF3E EIF3I EIF3J EIF3M EIF4A3 EIF4E2 EIF4EBP1 EIF4EBP2 EIF4G2 EIF4G3 EIF5
EIF5B EIF6 ELMOD2 ELP1 ELP2 EMC6 EMG1 ENY2 ERCC3 ERI2 ESRRA ETF1 EVC2 EWSR1 EXOSC10 EXOSC2 EXOSC4 EXOSC5 EXOSC7 EXTL2 F3 FAHD1 FAM120C FANCL FARSB
FASN FASTKD5 FAU FBXL19 FBXL3 FBXO27 FBXW8 FEM1C FIZ1 FKBP11 FKBP1A FKBP3 FKBP4 FNDC3A FNIP1 FNTB FOXH1 FOXJ3 FOXN2 FPGS FUBP1 FUNDC2 FUS FUT9 FXN
GAR1 GARS1 GCLC GCNT1 GCSH GDE1 GDF15 GEMIN5 GFER GFPT2 GIGYF2 GJA1 GLS GMEB2 GNG5 GNL3 GNPTAB GORASP1 GOT2 GPATCH4 GPHRB GPN1 GPN2 GRSF1 GRWD1
GTF2H5 GTF2I GTF3A GTPBP10 GUF1 GUSB H1-5 H2AX H3-3A HARS1 HAUS2 HAX1 HEATR1 HEATR3 HEMK2 HEXA HIF1A HINT1 HIRA HMGN1 HMOX1 HNRNPC HNRNPD HNRNPH1 HNRNPK
HNRNPL HNRNPR HNRNPUL1 HOOK2 HPS3 HRK HSCB HSD17B12 HSD17B8 HSP90AB1 HSPA8 HSPD1 HSPE1 HUNK HYAL2 IARS1 IFRD2 ILF3 ILKAP IMMT INCENP ING3 ING5 INO80 INSIG1
ISY1 ISYNA1 ITFG2 IVNS1ABP IWS1 JAGN1 JMY JRK JTB KARS1 KAT14 KAT2A KAT7 KBTBD3 KCNK5 KCTD13 KDM3B KDM4A KDSR KHSRP KIF13A KIF20A KIF20B KLC1 KLF11
KLF13 KLHL21 KLHL42 KMT5A KNL1 KPNA2 KPNB1 KRR1 KTI12 L1TD1 LACTB2 LAMP1 LAP3 LAPTM4A LARS1 LDLR LDLRAD3 LIMK2 LPCAT1 LRCH3 LRRC40 LSG1 LSM4 LSM6 LSR
LTV1 LUC7L LY6E LY6G6E LYAR LYRM1 LYRM7 LYSMD2 MAGEB3 MAP2K7 MATR3 MBOAT7 MBTPS1 MBTPS2 MCAT MCL1 MCM2 MCM5 MCM6 MCM7 MDN1 MECR MED11 MED17 MED31
MESD METTL1 METTL2A MIB1 MIDN MIEF1 MIF MINPP1 MIX23 MLH1 MMS19 MND1 MNT MORF4L1 MPHOSPH10 MPHOSPH9 MRM1 MRPL11 MRPL13 MRPL16 MRPL20 MRPL23 MRPL24 MRPL3 MRPL33
MRPL38 MRPL45 MRPL50 MRPL54 MRPL57 MRPS18B MRPS2 MRPS24 MRPS28 MRPS33 MRPS35 MRTO4 MSH4 MSTO1 MTCH2 MTHFD1 MTHFD1L MTHFD2 MTO1 MTRR MTX1 MYO1D MYO5A NAA20 NAA50
NABP1 NACA NAGK NANOS1 NAP1L1 NAP1L4 NARS1 NAT10 NCOA5 NDOR1 NDUFA13 NDUFB5 NDUFS3 NDUFS4 NFYC NGRN NHLRC1 NIFK NIPSNAP1 NLE1 NLGN2 NMD3 NME1 NME2 NME4
NOB1 NOC3L NOL12 NOL6 NOL7 NOL9 NOLC1 NOMO1 NOP10 NOP14 NPEPL1 NPM1 NPM3 NRAS NRF1 NSL1 NSMCE3 NT5C3A NTHL1 NUBP1 NUBP2 NUCKS1 NUDC NUDCD2 NUDCD3
NUDT1 NUDT19 NUDT6 NUFIP1 NUP153 NUP155 NUP35 NUP42 NUP62 NUP98 NUSAP1 NVL OCEL1 ODC1 OGDHL OIP5 OLIG1 ORC1 ORC3 ORC5 OTUD4 OTUD6B P2RX4 PA2G4 PAFAH1B2
PAICS PAN2 PANK4 PARN PARP1 PCBP2 PCF11 PCNA PCOLCE2 PDAP1 PDCD11 PDCD2 PDCD2L PDIA5 PDK1 PDRG1 PDSS1 PDXK PEX1 PEX12 PFKFB3 PFKL PHF10 PHLDA3 PHYKPL
PIF1 PIGB PIGU PIGW PIGY PIN1 PISD PKM PLA2G6 PLK1 PLK4 PLTP PMF1 PNRC1 POFUT3 POLE4 POLG2 POLI POLR1A POLR1D POLR1F POLR2E POLR3D POMT1 PPAN
PPCDC PPCS PPIA PPIB PPP1CC PPP1R14A PPP1R8 PPP2R2A PPP2R3C PPP6R3 PPRC1 PRC1 PRDM5 PRDX1 PRDX2 PRDX3 PRELID3B PRKAB2 PRKDC PRMT1 PRMT3 PRMT6 PRMT7 PRPF19 PRPF31
PRPF38B PSMB2 PSMD12 PSMD7 PSMG1 PSMG2 PSRC1 PTRH2 PUS1 PUS3 PWP1 PWP2 RAB1A RAB34 RABEP1 RACK1 RAD23A RAD52 RAD9A RAD9B RAE1 RAF1 RANBP1 RANBP17 RANGAP1
RAPGEF6 RARS1 RBM14 RBM15 RBM19 RBM3 RBM39 RBM43 RCC1 RCCD1 RCL1 REPIN1 RFC4 RFESD RGMB RHBDD3 RHEBL1 RIC8B RNASEH2B RNASEH2C RNF141 RNF17 RNF4 RNF8 RNPS1
RPA2 RPL10 RPL10A RPL11 RPL12 RPL13 RPL15 RPL17 RPL18 RPL18A RPL21 RPL22 RPL23 RPL23A RPL26 RPL27 RPL27A RPL28 RPL29 RPL3 RPL30 RPL31 RPL32 RPL35 RPL36
RPL36A RPL36AL RPL37 RPL38 RPL4 RPL5 RPL6 RPL7 RPL7A RPL7L1 RPL8 RPLP1 RPLP2 RPN1 RPP14 RPP25 RPS12 RPS13 RPS14 RPS15 RPS15A RPS17 RPS18 RPS19 RPS2
RPS20 RPS21 RPS23 RPS24 RPS25 RPS27 RPS27A RPS27L RPS29 RPS3 RPS3A RPS5 RPS6 RPS6KA2 RPS6KC1 RPS7 RPS8 RPS9 RPSA RRAGA RRM2 RSBN1 RSL1D1 RSRC2 RSU1
RTN4 SAC3D1 SALL1 SARS1 SARS2 SASS6 SCFD2 SCPEP1 SCRIB SDAD1 SEC23IP SEC24A SEC62 SEH1L SENP6 SERBP1 SET SETD6 SF1 SF3A1 SF3B2 SF3B3 SF3B4 SFPQ SFXN1
SHMT1 SHMT2 SIAH2 SIN3A SIRT1 SKIC8 SLBP SLC16A6 SLC19A2 SLC20A2 SLC25A11 SLC25A3 SLC30A5 SLC35E1 SLC35F2 SLC35G1 SLC35H1 SLC39A7 SLC3A2 SLC43A2 SLC6A9 SLC7A1 SLC9A8 SMARCA4 SMARCE1
SMC1B SMC2 SMOC1 SMYD3 SMYD5 SNRPA SNRPA1 SNRPD1 SNRPE SNU13 SNX10 SNX3 SOD1 SOX12 SP1 SPG7 SPINT2 SRPK1 SRRM2 SRSF1 SRSF10 SRSF11 SRSF2 SRSF5 SRSF6
SRSF7 SSB ST13 ST7L STC2 STRAP STRN3 SUGP2 SUMO1 SUMO3 SUN2 SUV39H2 SVOP SYCE2 SYNGR2 TADA2A TAF15 TAF1C TAF1D TAF6L TANGO6 TARDBP TARS1 TBC1D15 TBC1D25
TBL1XR1 TBL2 TBL3 TCEAL8 TCERG1 TCF15 TCOF1 TDP2 TERB1 TESMIN TEX10 TFAM TFB2M TFRC TGFBRAP1 THAP12 THAP4 THAP7 THG1L THUMPD3 TIMM17A TIMM23 TIMM50 TKT TLCD1
TLNRD1 TM2D3 TM9SF2 TM9SF4 TMED10 TMEM185B TMEM208 TMEM237 TMEM41A TMEM42 TMEM44 TMEM64 TMEM69 TMEM80 TMEM87B TMEM97 TMOD3 TNFRSF10B TNFRSF21 TNPO2 TOB2 TOE1 TOMM70 TOP2A TPGS1
TPK1 TPM3 TPR TPT1 TRA2A TRIB3 TRIM27 TRIM44 TRIP13 TRIT1 TRMT1 TRMT10A TRMT10C TRMT11 TRNAU1AP TRUB1 TSFM TSKU TSR1 TTC32 TTC33 TTC7A TTL TTLL4 TUBA1C
TUBB4B TXN2 TXNL4A U2AF1 UAP1L1 UBAP2 UBE2D1 UBE2J2 UCHL1 UCK2 UHRF1 UMPS UNG UNK USP10 USP14 USP15 UTP14A UTP18 UTP4 VAPA VPS33B VPS35 WASF1 WDR3
WDR36 WDR48 WDR55 WDR70 WDR74 WDR75 WEE1 XKR8 XPO1 XPO5 XPOT XRCC5 XYLB YAP1 YARS2 YBX3 YIPF3 YJU2 YME1L1 YRDC YWHAE YWHAQ YWHAZ YY1 ZC3H15
ZC3H8 ZC3HAV1L ZCCHC3 ZDHHC1 ZDHHC24 ZMAT3 ZNF106 ZNF638 ZNRD2 ZZZ3

Experiment (factor, PMID, method, cell type, species): MYC 18555785 CHIPSEQ MESC MOUSE
